ubiquitin conjugating enzyme complex
Drosophila melanogaster, Gene Ontology annotations

Any complex that possesses ubiquitin conjugating enzyme activity.

Identifier: GO:0031371
Parent terms: is a intracellular protein-containing complex; is a transferase complex
Child terms with annotated genes: UBC13-MMS2 complex (3); HULC complex (2)
Aspect: cellular component
Evidence codes: IBA biological aspect of ancestor; IDA direct assay; ISS sequence or structural similarity

Genes annotated directly (3):
- CG3473 (uncharacterized protein): part of, ISS
- Uev1A (Ubiquitin-conjugating enzyme variant 1A): part of, IBA
- vih (vihar): part of, IDA PMID:22417125

Further genes annotated to more specific terms (3):
- Ubc6 (Ubiquitin conjugating enzyme 6)
- ben (bendless)
- Bre1 (Bre1)
